# CTCF 18555785 ChIP-Seq MESCs Mouse

Organism: Mus musculus
Source: Enrichr library ChEA 2022
Set type: target genes near binding peaks of a transcription factor in ChIP experiments
Resource: https://maayanlab.cloud/chea3/

Genes (1123):
C1qa, Fcho2, Uqcrb, Rae1, Mad2l2, Rab32, Paip2, Rps19, Ep400, Rpl36a, Wif1, Spag6, Prmt3, Shcbp1, Kcnh1, Dok7, Cntnap1, Mest, Zyx, Slc25a1, Zdhhc1, Pcdha3, Kif1b, Pcdhb3, Igsf11,
Zfp41, Gclm, Ypel1, Aldh1a2, Tcerg1l, Cpt1a, G0s2, Dhx57, Ppa2, Rps6ka1, Ramp1, Aldh7a1, Crhr1, Lig4, Palm, Scarb2, Nup160, Vps36, Ccdc13, Ccin, Med19, Spag7, Pax5, Sec24b, Cgnl1,
Stk4, Crls1, Mc3r, Dab2, Slc37a1, Mapt, Pfn4, Tert, Abhd14b, Mrps18a, Ccdc59, Lmtk2, Ddb2, Acvr1c, Morc1, Ppfibp2, Tgfb1, Tead2, Eid2, Slc5a8, Trmu, Rps6ka3, Csk, Fbl, Fbxo32,
Gli1, Nrarp, Pcdhga10, Ptprr, Ttk, Pik3r5, Itga4, Fuca1, Plcb3, Zbtb41, Farp1, Aipl1, Mcph1, Gna14, Pold1, Dgkz, Diras2, Slc37a2, Sh2b1, Pcdhb16, Ndufa3, Abcc10, Lgr6, Tap2, Isca1,
Mycn, Cep164, Pcdha2, C1rl, Birc3, Fkbp5, Nell2, Tmem87b, Tagln2, Grhl3, Inpp5e, Mapk9, Wdfy2, Pcdhgb6, St8sia1, Pfkl, Mrps2, Gda, Ppif, Cbln1, Ddx24, Fbxo7, Cdh24, Dhx16, Stim1,
Oscar, Nckipsd, Pigc, Foxd2, Bcl7a, Ppl, Syt7, Rmnd5b, Kctd19, Nbn, Pcdha5, Ntrk2, Mast1, Nnmt, Mrpl34, Scpep1, Alkbh4, Tmtc2, Pcsk7, Rev1, Cul5, Pabpc4, Camk1d, Slc29a3, Clptm1,
Ccdc122, Rac3, Gosr1, Lmo1, Mrps33, Stx3, Ndufb10, Lrig2, Atp6v1g2, Prpf18, Mrps26, Myl6, Serinc3, Pcnt, Sync, Gnptab, Parp3, Adra2a, Mtnr1a, Cnpy1, Cryba2, Cd164, Pigo, Cerk, Tex261,
Pcdha1, Ccdc90b, Aldh16a1, Snx17, Pcdha12, Ccnc, Tmem134, Prrg4, Krtcap2, Denr, Iqgap2, Acot2, Utp6, Calb2, Dhfr, Rfc2, Ankrd52, Pcdhgb7, Bud13, Tcerg1, Nob1, Mrps12, Rfc3, Rhof, Ndufc1,
Polr2j, Lamc3, Trim26, Ankrd39, Yeats4, Htatip2, Slc12a9, Noxa1, Ttc19, Nfkbil1, Gfm1, Necap2, Zbtb33, Polr3e, Cln5, Npy1r, Rpl11, Grin2b, Slc25a22, Rps20, Yars2, Gab1, Irx6, Hs3st2, Chd9,
Traf5, Apbb2, Foxa3, Slc2a5, Pink1, Coro2b, Atp2c1, Gemin4, Gdf7, Pxn, Arhgef17, Cacybp, Yipf1, Ttc5, Cbx2, Fto, Tox4, Chmp1a, Rapgef1, App, Slc2a1, Gins4, Cdc25a, Psmc6, Mrps16,
Gata6, Btbd6, Slc9a4, Col6a2, Gcc1, Mat2a, Flrt3, Itpk1, Atp6v0d1, Slc9a5, Sufu, Homer3, Ap1m1, Itpa, Parl, Tnfaip8l2, Inhbe, Cdc123, Slc14a1, Cnnm3, Dnm1, Ndufab1, Ubqln4, Rps3a1, Zbp1,
Rab24, Slc33a2, Galr1, Col23a1, Uck1, Ddx47, Lrrc59, Syn3, Otos, Csnk2b, Ptpru, Irak3, Olig2, Nr2c1, Wbp2, Kcnip2, Ttyh1, Ankrd42, Adra2b, Mgst3, Lrrc15, Atp7a, Trappc3, Elovl2, Hs1bp3,
Ssr4, Nol9, Ptpre, Vps18, Snai2, Mapkapk5, Marveld3, Tmem65, Grik4, Rassf5, Pcdhga1, Crisp2, Rbm4b, Thbs1, Hoxb5, Stag1, Twsg1, Kremen2, Dync1li2, Pdlim7, Slc2a3, Gcnt1, Smyd3, Cited2, Rfc4,
Zzz3, Rasd1, Aadat, Sdad1, Rhou, Adpgk, Asf1a, Pcid2, Tbc1d9b, Myo1b, Dock5, Cebpd, Cct7, Rraga, Bcl2l1, Ptpn20, Adck5, Socs3, Echdc1, Necap1, Asb4, Txndc9, Unc45a, Mrpl38, Rcor2,
Peg10, Capn8, Dusp1, Fmod, Pcp4, Myo1d, Capn1, Slc9a1, Nkd2, Alms1, Coro1c, Stat6, Mtmr6, B3galnt1, Rpl18a, Prkab1, Npr1, Ush1g, St6galnac6, Snrpd1, Pdzd7, Ndufv2, Fntb, Comtd1, Nkiras2,
Rsf1, Cxcr4, Dner, Tmem106c, Taf1c, Dtx4, Tigd2, Slc39a13, Tinf2, M6pr, Slc25a45, Patz1, Dab1, Mrpl39, Pepf, Rps5, Slc35b2, Ddx41, Zc3h15, Xkr8, Drc2, Slc35b1, Ccdc126, Smc3, Ccbe1,
Glipr2, Snrpe, Sema3c, B4galnt1, Stoml1, Crbn, Tpd52l1, Hddc3, Apex2, Btbd10, Tgfa, Mllt1, Trim14, Sell, Sh3bp5, Hmg20b, Mapk14, Bmp1, Nrn1l, Ift38, Pip5k1c, Mrpl11, Hoxc10, Plxna2, Cebpa,
Med4, Prkaa1, Pcdha9, Psmc4, Ror2, Tas1r1, Rpl13a, Phkg1, Ppp2cb, Tirap, Plek2, Pcdhb2, Ttll6, Gfi1b, Mrgpre, Npff, Sumo3, Slco3a1, Rbpjl, Cideb, Nes, Samd4b, Tfdp2, Psmc3ip, Rabggta,
Mcm5, Atxn3, Bcl6b, Cblc, Ass1, Il20ra, S100a6, Rimbp2, Hscb, Ncoa1, Itga10, Kctd18, Htr4, Mc1r, Pacrg, Adrm1, Als2, Cfap184, Traf6, Rab37, Rpl26, Cntnap3, Limk1, Tspan1, Gli2,
Ifnb1, Hps1, Det1, Rprm, Ext2, Cadm1, Clcn3, Ankrd2, Ttc21b, Trex1, Jag2, Cox5a, Esr2, Myo5b, Adra1d, Mlf2, Vkorc1, Nme1, Spata3, Chd1l, Gas2l1, Idua, Ptprm, Sfrp4, Tbc1d4,
Mmp15, Stag2, Erlin2, Vps37d, Ppp1r10, Rpl5, Npdc1, Pcdhga5, Tmem138, Rps6kc1, Psmd11, Nuf2, Mrpl28, Abca2, Dtl, Tex19.1, Got2, Uqcrh, Maf1, Rhot1, Ddo, Dpp8, Rrp9, Letmd1, Tmem62,
Gypa, Emilin2, Itga8, Rin1, Smarcd1, Eif2s1, Pipox, Ngdn, Cwf19l2, Chit1, Khk, Hipk4, Ltbp2, Wdr48, Pld2, Ppm1h, Scara5, Alkbh7, Tnfrsf11a, Fxr2, Pcdhga4, Slc23a1, Dnpep, Muc1, Ccna2,
Dact3, Kctd11, Psmd6, Pdrg1, Ripk1, Hif1an, Tshr, Dhx8, Prep, Taf15, Hes2, Srgap1, Amigo3, Rnd2, Ablim3, Dnajc11, P2ry6, Rps14, Map3k3, Cdc73, Htra2, Vipr1, Ndufs2, Decr2, Tlcd1,
Zcchc4, Snx11, Pcdhgb1, Cnnm4, Mef2d, Hibadh, Chrm5, Mertk, Fmnl3, Slc16a11, Htr7, Tpd52l2, Pde5a, Nr1i2, Nomo1, Epdr1, Rai1, Cmtm5, Krt85, Rnf207, Arpc3, Epha1, Rnpepl1, Atxn2l, Ppp2r2d,
Bspry, Sgpl1, Wnt7a, Sap25, Tmed4, Rpl38, Tlr6, Man2a2, Rab2b, Rab8b, Prpf4, Hoxc5, Aars2, Mrpl20, Mrm1, Adamtsl5, Pcdhb4, Plekhg4, Zc3h14, Limk2, Pafah1b3, Rufy4, Abca3, Epb41l4a, Pcdha11,
Usp9x, Anp32b, Ints1, Uaca, Pgam5, Ppp1r9b, Prkag3, Plekhg5, Rhoq, Tor1aip1, Rasl11a, Tnfrsf21, Mapkbp1, Idh1, Ppox, Asnsd1, Nt5m, Setd7, Npc1, Slc2a4, Cog2, Nle1, Sox8, Carm1, Polm,
Wnt1, Ube2q1, Pml, Tmem101, Itih1, Tmem14a, Rps26, Man2b2, Hsd17b6, Rgs9, Pcdhb10, Ccdc85a, Pdgfra, Cox15, Gtpbp4, Pstk, Asf1b, Uchl3, Upf3a, Adipor1, Rcc1, Exosc8, Pdgfrl, Fhod3, Fosb,
Myh11, Cdkl4, Megf10, Ndufb7, Polr2c, Sfxn3, Ovca2, Smtn, Arl2, Shroom1, Edar, Slc25a23, Dnajc1, Eml1, Prr13, Kifap3, Actr1a, Cyp1b1, Oma1, Abcg1, Zfp90, Rpl37, Rtn2, Rxfp3, Lgi1,
Kif17, Sh3glb2, Madcam1, Ddx20, Angptl4, Pcdhb13, Gtf2h2, Oxct1, Nudt8, Gulp1, Edn1, Cul4a, Rps15, Yif1a, Pcdhac1, Nol11, Slc6a6, Pcdhgb4, Homez, Il3ra, Dusp23, Pcdhb14, Hsh2d, Ctsh, Nsd1,
Trrap, Suds3, Il12b, Pknox2, Spata20, Asb6, Rnd3, Pcdhga11, Erc2, Ddt, Uchl5, Hoxa5, Swap70, Atp6v1d, Pcdhga2, Smpd4, Pla2g1b, Rpgr, Ndufa6, Noc3l, Cabin1, Lrrtm3, Hs3st5, Abt1, Coil,
Pou2f2, Brpf3, Cpne8, Trappc5, Lgi4, Afap1l2, Cpe, Sdc1, Btbd16, Ehd2, Rpp14, Rexo1, Exosc6, Ywhag, Ankrd6, Tsen54, Eif5a, Tnfaip3, Slc13a5, Entpd6, Ctsa, Sh3gl1, Pcbp2, Ephb4, Gmfg,
Irak1, Gpr108, Tgm2, Def6, Esco1, Rpl10a, Dnmt3a, Alg5, Fbxo42, Rab12, Amph, Pts, Rnf8, Trerf1, Usp42, Dlc1, Becn1, Lrp8, Gdpd5, Jrk, Dhx30, Gadd45gip1, Pcdha6, Cdk9, Irak2,
Gaa, Cryz, Dnajb9, Mrpl17, Dpy19l4, Top1mt, Apba1, Mbd4, Scap, Eps8, Armc5, Kctd6, Bola2, Mtf1, Abcb8, Tssk6, Trim46, Pcdhgb2, Lsm11, Pcdhgb5, Kcnj11, Ccdc124, Gdf5, Fgfr2, Atp2a3,
Ltbp1, Bcl11b, Dapk2, Sema3d, Adnp, Klhl11, Pex5, Ccdc83, Wnt11, Mafa, Amacr, Steap1, Qpct, Hapln2, Api5, Wdr41, Ehd3, Ppp1r14a, Rps29, Myo1a, Grpr, Dkk3, Pcdhga6, Rrh, Lmo2,
Slc7a7, Polr2h, Ghr, Stk32b, Ypel5, Slc30a5, Dhrs13, Lyzl4, Cxcl2, Rhbdf2, Apba2, Arl8b, Psmd1, Rpl32, Pcdhga9, Ankrd46, Glra2, Slc35f1, Pmpcb, Commd1, Nhlrc1, Mrpl23, Nme6, Itga9, Thtpa,
Syngr1, Sgce, Gorasp2, Psma1, Dpysl3, Slc16a6, Cbl, Slc6a8, Prnd, Gimap8, Amot, Frg1, Rhoc, Tpbg, Dtd1, Adar, Mapk3, Bambi, Pip5kl1, Dbt, Mdn1, Elf3, Ralgps2, Tomm22, Lix1,
Dlgap4, Chst7, Spc24, Btc, Srp9, Cpne4, Rab27a, Dgcr6, Coq2, Adprhl1, Slc26a6, Limd1, Scnn1g, Ylpm1, Fbxo34, Timm22, Tor2a, Sycp2, Rasgef1c, Rffl, Spock1, Ccny, Ctdsp1, Rps17, Rpl7l1,
Acot11, Stk40, Slc1a4, Atcay, Ets2, Rab3ip, Oxt, Lama1, Ykt6, Zfp2, Dtx3l, Slc36a1, Sema5b, Slc16a14, Slc35e4, Znrf1, Faim2, Ndufv1, Ryr2, Pex10, Dhrs4, Pprc1, Cldn1, Ocrl, Slc25a38,
Hsd17b14, Pou2f1, Ankrd13d, Cds2, Rnf139, Prcp, Vps4a, Ptpn7, Zc3h7a, Lrfn2, Tsfm, Col27a1, Aaas, Lyzl6, Sf3a3, Mrps28, Eif2ak1, Rint1, Igsf9, C1ql1, Cdh23, Sat1, Tram1, Plk2, Myo7a,
Tox, Ythdf2, Ptch2, Pcdha10, Chrna7, Bptf, Klhl24, Zbtb39, Fchsd2, C1qbp, Trpc4ap, Bdh2, Gstm1, Kdelr1, Zdhhc6, Eif5b, Depdc1b, Sdf4, Psmd8, Tpcn2, Hook2, Ephb3, Tchp, Hint2, Pcdha4,
Abcd1, Slc7a10, Alkbh2, Snx19, Clu, Pfdn4, Kcnf1, Gga1, Ciz1, Igfbp3, Pcdhgc3, Ddx46, Foxo6, Wdr37, Pde1c, Hsd3b7, Cdipt, Arl5c, Polr3a, Tmem11, Thap11, Ppard, Pfkfb3, Adsl, Rpp30,
Bms1, Brd7, Lsm4, Slitrk5, Lsr, Trib2, Ahcyl1, Aldh5a1, Stam2, Napa, Fnbp1, Scrn2, Fbxo9, Adamts17, Ercc4, Rnf150, Psmd3, Frs3, Pcdhb5, Tmem181a, Tnr, Rpl27, Mxd3, Mgat5b, Fpgs,
Pcdhga3, Ephb1, Ehd1, Sesn3, Ddx18, Kif23, Ahrr, Neu1, Sh3glb1, Rpl35, Ap4e1, Olfm1, Pcdhga8, Sf3b2, Syce2, Trip10, Zfp64, Pcdhb15, Clec2d, Ing5, Nek3, Sncb, Kcnj6, Mmp17, Ppm1j,
Map2k1, Uqcrc1, Tcf3, Cenpb, Mc5r, Rpl36, Snai1, Cuedc2, Rhog, Slc25a37, Midn, Cyb561, Rnf14, Sorcs2, Cpsf1, Wdr70, Ogfr, Krt83, Mrps14, Ruvbl2, Zdhhc18, Scn3a, Wdr18, Dhx34, Rab13,
Tmco4, Casp2, Ttc33, Gnas, Caskin2, Dpep3, Upk2, Oc90, Pir, Aurkaip1, Azi2, Usp47, Ube2i, Tmem44, Pcdhga7, Aqr, Dlg3, Mnd1, Arvcf, Il9r, Mipep, Tlr1, Rbm17

Study: PMID:18555785
